Compound: PD226894
Species: Homo sapiens
Database: Probes & Drugs

Targets (6):
- KMT2A (lysine methyltransferase 2A): biochemical pActivity 4.4
- GAA (alpha glucosidase): biochemical pActivity 5.15
- RORC (RAR related orphan receptor C): biochemical pActivity 4.7
- L3MBTL1 (L3MBTL histone methyl-lysine binding protein 1): biochemical pActivity 4.65
- MEN1 (menin 1): biochemical pActivity 4.4
- LMNA (lamin A/C): biochemical pActivity 4.45
